GO term: protein prenyltransferase activity
Species: Macaca mulatta
Database: Gene Ontology annotations
Description: Catalysis of the covalent addition of an isoprenoid group such as a farnesyl or geranylgeranyl group via thioether linkages to a cysteine residue in a protein.
Identifier: GO:0008318
Parent terms: is a prenyltransferase activity; is a catalytic activity, acting on a protein
Child terms with annotated genes: protein farnesyltransferase activity (3); protein geranylgeranyltransferase activity (6)
Aspect: molecular function
Evidence codes: IEA electronic annotation

Genes annotated directly: enables, IEA (7):
FNTA, FNTB, HOOK3, PGGT1B, PTAR1, RABGGTA, RABGGTB
